Organism: Homo sapiens
Source: Enrichr library Tissue Protein Expression from ProteomicsDB
Set type: proteins with high abundance in a cell line or tissue by mass spectrometry
Resource: https://www.proteomicsdb.org/

Genes (301):
ADCY4, AEN, AMZ1, ANKRD23, ANTXRL, APCDD1L, APOBEC3B, ARHGEF38, ARL4D, ARRDC3, ASB1, ASB4, ASNSD1, ASPHD2, ATXN7L2, AZIN1, BATF2, BEND2, BHLHE40, BMAL2, BTBD1, BTBD19, BTBD7, C17orf100, C1QL1,
C3P1, C9orf72, CACNB2, CACNG7, CAPN12, CATSPER2, CCDC24, CCDC57, CDKN3, CDYL2, CEACAM20, CENPP, CEP70, CFAP157, CGRRF1, CIMIP1, CINP, CITED4, CKLF, CLEC12B, CMTM2, CNTF, COL25A1, CORIN, CPA6,
CTC1, CXorf58, CYP2A13, CYP2F1, DCLRE1B, DDIT3, DIO2, DPPA3, DPY19L2P1, DTX4, DUS4L, DUSP1, DUSP11, DVL1, EID1, EID2, ELAC1, ELFN2, ELK1, ERMN, EZHIP, FAM194C, FAU, FBXL17, FEM1C,
FOXM1, FOXN2, FOXQ1, FSIP1, GADD45B, GAS2L3, GBA1, GCNT2, GDF9, GFRAL, GJA8, GJB7, GPANK1, GPR55, GPRASP3, GRHL3, GRM8, GTSF1, GUCA1C, GUCY2F, GUSBP1, HBEGF, HENMT1, HERC2P3, HOXB6,
IER2, IFI27L2, IFT38, IL7R, IP6K2, ITGB3BP, ITPRIPL1, JDP2, KASH5, KCNA2, KCNA7, KCNB1, KCNK2, KCNV1, KIRREL3, KLHL18, KLHL5, LAPTM4A, LILRA1, LINC03042, LMLN, LRCH2, LRFN3, LRFN5, LRRC39,
LRRC42, LRRC66, LRRTM1, MAFG, MAGEA11, MAGEA6, MAGEB1, MAGEE2, MARCHF6, MDS2, MEI1, MFSD6L, MIDN, MMP21, MORN1, MRPL36, MSANTD4, MTHFD2L, MYNN, MZT2A, NACA4P, NEBL, NECAB3, NEMP2, NFKBIL1,
NIPA2, NKAPD1, NKX6-3, NPAS1, NPSR1, NPY5R, OR10AC1, OR13C8, OR14J1, OR14L1, OR4K3, OR51F2, OR51Q1, OR52A5, OSGIN1, PABPC5, PAGE5, PANX2, PCBP4, PCDH11Y, PCDH20, PCDHB13, PCDHGA11, PCGF3, PDCD7,
PET117, PEX39, PEX5L, PGBD2, PGBD3, PHF19, PIP5K1B, PIPSL, PKIB, PNPLA3, POLR1H, POMT1, POU4F2, PP2D1, PPM1D, PPP2R2B, PPP3R2, PRECSIT, PRR3, PRSS53, PSTK, RASA4, RASGRP4, RASSF9, RBFOX3,
RBM46, RCAN1, REX1BD, RGPD5, RGS11, RNF187, RTL9, RXFP3, S1PR3, SBK2, SESN3, SH2B3, SHC2, SHOC1, SHOX2, SKIL, SLC18A1, SLC22A14, SLC2A11, SLC35B4, SLC39A13, SLC6A16, SLC6A9, SMOX, SNCB,
SPATA12, SPOP, SRRD, SRRM3, SRY, ST3GAL2, ST6GALNAC4, STARD4, SV2C, SWI5, SYCE3, SYCP2L, SYT2, SYTL3, TAF13, TAS1R3, TAS2R8, TEDC2, TGIF1, TIGD5, TMEM101, TMEM138, TMEM14A, TMEM18, TMPRSS11F,
TNFAIP1, TRIM37, TRIM46, TRPC4AP, TSTD2, TTC31, TTLL2, TTLL8, TULP3, TYW2, UBE2W, UQCRFS1P1, USP27X, VASH1, VHLL, WDR53, XBP1, XRCC3, YY2, ZAN, ZBTB41, ZBTB49, ZDHHC12, ZDHHC2, ZDHHC4,
ZFAND2A, ZMAT5, ZNF140, ZNF180, ZNF250, ZNF26, ZNF275, ZNF285, ZNF304, ZNF329, ZNF347, ZNF420, ZNF524, ZNF550, ZNF614, ZNF689, ZNF695, ZNF773, ZNF776, ZNF780A, ZNF8, ZNF839, ZNHIT1, ZSCAN16, ZSCAN4,
ZXDC

Gene set: U2-OS cell
